METFORMIN HYDROCHLORIDE
Homo sapiens, DGIdb

Targets (56):
- NDUFA13 (NADH:ubiquinone oxidoreductase subunit A13): inhibitor; ChEMBL
- NDUFA3 (NADH:ubiquinone oxidoreductase subunit A3): inhibitor; ChEMBL
- GPD2 (glycerol-3-phosphate dehydrogenase 2): inhibitor; ChEMBL
- MTOR (mechanistic target of rapamycin kinase): DTC
- NDUFAF3 (NADH:ubiquinone oxidoreductase complex assembly factor 3): inhibitor; ChEMBL
- MT-ND4 (mitochondrially encoded NADH dehydrogenase 4): inhibitor; ChEMBL
- NDUFAF2 (NADH:ubiquinone oxidoreductase complex assembly factor 2): inhibitor; ChEMBL
- AR (androgen receptor): DTC
- NDUFV3 (NADH:ubiquinone oxidoreductase subunit V3): inhibitor; ChEMBL
- NDUFA2 (NADH:ubiquinone oxidoreductase subunit A2): inhibitor; ChEMBL
- NDUFB11 (NADH:ubiquinone oxidoreductase subunit B11): inhibitor; ChEMBL
- MT-ND2 (mitochondrially encoded NADH dehydrogenase 2): inhibitor; ChEMBL
- NDUFB4 (NADH:ubiquinone oxidoreductase subunit B4): inhibitor; ChEMBL
- PRKAB1 (protein kinase AMP-activated non-catalytic subunit beta 1): activator; ClearityFoundationClinicalTrial
- NDUFS6 (NADH:ubiquinone oxidoreductase subunit S6): inhibitor; ChEMBL
- NDUFB1 (NADH:ubiquinone oxidoreductase subunit B1): inhibitor; ChEMBL
- NDUFA1 (NADH:ubiquinone oxidoreductase subunit A1): inhibitor; ChEMBL
- NDUFC2 (NADH:ubiquinone oxidoreductase subunit C2): inhibitor; ChEMBL
- MT-ND4L (mitochondrially encoded NADH 4L dehydrogenase): inhibitor; ChEMBL
- MT-ND5 (mitochondrially encoded NADH dehydrogenase 5): inhibitor; ChEMBL
- NDUFV2 (NADH:ubiquinone oxidoreductase core subunit V2): inhibitor; ChEMBL
- NDUFB9 (NADH:ubiquinone oxidoreductase subunit B9): inhibitor; ChEMBL
- NDUFB5 (NADH:ubiquinone oxidoreductase subunit B5): inhibitor; ChEMBL
- NDUFAB1 (NADH:ubiquinone oxidoreductase subunit AB1): inhibitor; ChEMBL
- NDUFA11 (NADH:ubiquinone oxidoreductase subunit A11): inhibitor; ChEMBL
- NDUFB6 (NADH:ubiquinone oxidoreductase subunit B6): inhibitor; ChEMBL
- MT-ND6 (mitochondrially encoded NADH dehydrogenase 6): inhibitor; ChEMBL
- NDUFS2 (NADH:ubiquinone oxidoreductase core subunit S2): inhibitor; ChEMBL
- MT-ND3 (mitochondrially encoded NADH dehydrogenase 3): inhibitor; ChEMBL
- NDUFS4 (NADH:ubiquinone oxidoreductase subunit S4): inhibitor; ChEMBL
- NDUFB7 (NADH:ubiquinone oxidoreductase subunit B7): inhibitor; ChEMBL
- NDUFA5 (NADH:ubiquinone oxidoreductase subunit A5): inhibitor; ChEMBL
- PRKAA1 (protein kinase AMP-activated catalytic subunit alpha 1): activator; ClearityFoundationClinicalTrial
- NDUFS8 (NADH:ubiquinone oxidoreductase core subunit S8): inhibitor; ChEMBL
- NDUFB3 (NADH:ubiquinone oxidoreductase subunit B3): inhibitor; ChEMBL
- NDUFS1 (NADH:ubiquinone oxidoreductase core subunit S1): inhibitor; ChEMBL
- COXFA4L2 (cytochrome c oxidase hypoxia associated subunit FA4L2): inhibitor; ChEMBL
- NDUFA10 (NADH:ubiquinone oxidoreductase subunit A10): inhibitor; ChEMBL
- NDUFC1 (NADH:ubiquinone oxidoreductase subunit C1): inhibitor; ChEMBL
- MT-ND1 (mitochondrially encoded NADH dehydrogenase 1): inhibitor; ChEMBL
- NDUFS3 (NADH:ubiquinone oxidoreductase core subunit S3): inhibitor; ChEMBL
- NDUFA7 (NADH:ubiquinone oxidoreductase subunit A7): inhibitor; ChEMBL
- NDUFA8 (NADH:ubiquinone oxidoreductase subunit A8): inhibitor; ChEMBL
- COXFA4 (cytochrome c oxidase associated subunit FA4): inhibitor; ChEMBL
- NDUFS7 (NADH:ubiquinone oxidoreductase core subunit S7): inhibitor; ChEMBL
- NDUFA6 (NADH:ubiquinone oxidoreductase subunit A6): inhibitor; ChEMBL
- NDUFS5 (NADH:ubiquinone oxidoreductase subunit S5): inhibitor; ChEMBL
- NDUFAF4 (NADH:ubiquinone oxidoreductase complex assembly factor 4): inhibitor; ChEMBL
- NDUFB2 (NADH:ubiquinone oxidoreductase subunit B2): inhibitor; ChEMBL
- NDUFA12 (NADH:ubiquinone oxidoreductase subunit A12): inhibitor; ChEMBL
- NDUFAF1 (NADH:ubiquinone oxidoreductase complex assembly factor 1): inhibitor; ChEMBL
- NDUFB10 (NADH:ubiquinone oxidoreductase subunit B10): inhibitor; ChEMBL
- PRKAA2 (protein kinase AMP-activated catalytic subunit alpha 2): activator; ClearityFoundationClinicalTrial, DTC
- NDUFV1 (NADH:ubiquinone oxidoreductase core subunit V1): inhibitor; ChEMBL
- NDUFA9 (NADH:ubiquinone oxidoreductase subunit A9): inhibitor; ChEMBL
- NDUFB8 (NADH:ubiquinone oxidoreductase subunit B8): inhibitor; ChEMBL
